regulation of steroid biosynthetic process (GO:0050810)
Mus musculus, miEAA, GO Annotations indirect mature

microRNAs (5):
- mmu-miR-320-3p
- mmu-miR-149-5p
- mmu-miR-692
- mmu-miR-17-5p
- mmu-miR-702-3p
